# FOXD3 human tf ARCHS4 coexpression

Organism: Homo sapiens
Source: Enrichr library ARCHS4 TFs Coexp
Set type: genes whose expression correlates most with the named gene across public RNA-seq samples
Resource: http://amp.pharm.mssm.edu/archs4

Genes (299):
LAPTM4B, ERVMER34-1, ESRP1, TRIM71, PSIP1, NIFK, HBG1, POLR3G, TEAD2, RPS2P5, GABRQ, SLIRP, SLC16A1, ILF3, SOX10, DHX33, JADE1, ROR1, N4BP3, TARS1, FRAS1, KNOP1, TRIM24, XRCC5, PAWR,
CT45A9, SALL4, ARID3B, ORC1, DGKK, NUCKS1, SAE1, HMGB3, FBXL19, DNMT3B, CBS, TGIF1, MRPL20, PMAIP1, SFRP1, JARID2, SALL2, AP1M2, PELP1, RCOR2, EIF2S2, AHCY, NFE2L3, CHEK1, ADAMTS19,
CHST4, PODXL, ZIC2, CNMD, ZNF281, HNRNPA1, ANKRD18CP, WWC2, TRIM28, SEM1, FOXH1, CRIPTO3, AK4, SEPHS1, IGF2BP3, SPINDOC, UQCRH, MCM3, DHFR, MSH6, MAD2L2, PIMREG, SNRPN, VASH2, RASL11B,
KLHDC7A, EPHX3, NDUFS5, DEPDC1B, CYP2S1, ACVR2B, RP11-240B13.2, OR2W6P, PARP1, ANKS6, RMI2, PHGDH, TMA7, SMO, NME1, SLC25A13, CFAP95, NME2, SLC7A3, TIMM8B, SNRPD3, ZIC5, NR6A1, PRMT1, SKA3,
LRRN1, CKS1B, AURKB, G3BP1, HNRNPF, MAZ, SMARCC1, TCF15, CEBPZ, GULP1, PHC1, BCL2L12, SSBP1, CLDN6, PDAP1, ZBTB12, HES3, NME4, HBE1, TERF1, PFDN4, CENPU, RPS10, PSMA4, SNRPF,
MIS18A, QSER1, LOC102724560, GABRB3, RFC4, NHP2, AIF1L, C13orf42, LDHB, POU5F1, CTBP2, LARP7, ABCF1, IGF2BP1, CHAF1A, MFGE8, TENT5B, TCOF1, CARHSP1, SCGB3A2, EEF1E1, CDC6, BUB1, GJA1, MSH2,
ABHD12B, MTA3, FGFR1, RCC2, TRMT10C, SNRPE, CYCSP35, UBE2S, TIMCC, CKS2, TBC1D16, PSMD7, RP11-640N20.6, MCM6, GPATCH4, CLN8, HELLS, ANOS1, MPZ, RP4-613B23.5, CTAG1A, NOP10, CBX2, URB2, OR8G3,
RBPMS, CDC25A, AASS, HNRNPAB, CDT1, HLA-DPB2, HNRNPD, MYH10, UGP2, H2AZ1, PAGE5, HSP90AB1, MFAP2, CD24, NPM3, SYT6, GINS1, GLB1L3, CTAG1B, LIN28A, CRIPTO, DAZAP1, SINHCAF, LSM3, SNRPD1,
FZD7, HHLA1, SOX2, MANF, GPC4, RND2, SEMA6A, ZSCAN10, HMGA1, GPR176, APELA, HTR7, TIMM13, NLN, TOMM7, USP44, LARGE2, HSPE1, RPL22L1, GFPT2, RP11-486M3.3, UNG, ARHGEF19, POU5F1B, COL9A3,
KPNB1, RAB13, DESI2, RRAS2, ABRACL, HSPD1, RBPMS2, RCC1, CDYL, PTBP1, SNRPD2, PHB1, NACC1, PRDM14, LRRK1, PSMA2, RPL39L, MAGEC2, UGT3A2, TEAD4, EPHA1, L1TD1, AKIRIN1, PCDH1, KHDRBS1,
IPO5, NT5DC2, PSAT1, RANBP1, MTCO1P17, RP11-399N22.3, SFRP2, RAN, PTMA, AEN, PPAT, KDM1A, USO1, PAICS, ZNF732, CHML, NLGN4X, PRPS1, TMEM258, HNRNPM, SMPDL3B, DPPA4, BEND3, NANOG, ENTHD1,
MCM4, PHC1P1, CCDC172, MAD2L1, ZFP42, CECR2, SET, SSB, PRDX1, EIF4EBP1, TCF7L1, PA2G4, MIA, TOMM5, TRMT112, RTRAF, MT-CO2, SNRPG, SERBP1, GFRA3, NASP, MGST1, NPM1, SUMO1
